Organism: Homo sapiens
Source: Harmonizome

DHCR24, DHCR7, SC5D (PMC1555642__F1; Severe facial clefting in Insig-deficient mouse embryos caused by sterol accumulation and reversed by lovastatin (Pathway Figure Optical Character Recognition, ))
ATF4, BAX, BCL2, BID, HTRA2 (PMC3242749__F4; Idebenone and Resveratrol Extend Lifespan and Improve Motor Function of HtrA2 Knockout Mice (Pathway Figure Optical Character Recognition, ))
BTK, LYN, SYK (PMC16561__F6; The signaling pathway from the upstream protein-tyrosine kinases, Lyn/Syk/Btk, to cytokine gene expression through intermediate signaling proteins, PKCBI/JNK (Pathway Figure Optical Character Recognition, ))
APC, SHH, SMO (PMC2577715__F15; Notch, Wnt, and SHH signaling pathways (Pathway Figure Optical Character Recognition, ))
RDH11, RDH5, RPE (PMC1351245__F1; Delayed Dark Adaptation in 11-cis-Retinol Dehydrogenase-deficient Mice (Pathway Figure Optical Character Recognition, ))
FYN, GDNF, GFRA1, LYN, RET, SRC (PMC2904914__F1; Glial cell line-derived neurotrophic factor can signal through activation of Src kinases in SSCs (Pathway Figure Optical Character Recognition, ))
EGF, EGFR, GRB2 (PMC316535__F6; Genetic models for ptp-2 signaling during (A) oogenesis and (B) vulval development (Pathway Figure Optical Character Recognition, ))
BHMT, GNMT, MTHFR (PMC2670967__F2; Schematic (simplified) representation of enzymatic and metabolite components of the liver methionine metabolic pathway, and the influence of ethanol consumption (Pathway Figure Optical Character Recognition, ))
MTOR, PDK1, RHEB, RICTOR, TSC1, TSC2 (PMC2849843__F2; Schematic presentation of Akt-mTOR signaling (Pathway Figure Optical Character Recognition, ))
ELK1, GPR87, MDM2 (PMC2913512__F2; G Protein-Coupled Receptor 87: a Promising Opportunity for Cancer Drug Discovery (Pathway Figure Optical Character Recognition, ))
C2, CARD9, JUN, NOD2, TAB2, TAB3 (PMC2679989__F1; Function of Nod-like Receptors in Microbial Recognition and Host Defense (Pathway Figure Optical Character Recognition, ))
EDA, HYI, IDNK, PURB (PMC2765277__F4; Alternative pathways in the central metabolism of E (Pathway Figure Optical Character Recognition, ))
LRP5, LRP6, SHH, SMO (PMC3239234__F3; Various signaling pathways modulated by the primary cilium (Pathway Figure Optical Character Recognition, ))
CD36, CYP7A1, FAS, PPARA (PMC3152951__F1; Interaction between HCV and Nuclear Receptor-mediated Pathways (Pathway Figure Optical Character Recognition, ))
APP, M6PR, PIGR, VPS29, VPS35 (PMC2726781__F1; Retromer sorting pathway is made up of a coat complex that binds and transports transmembrane receptors between the endosome and the trans-Golgi network (TGN) (Pathway Figure Optical Character Recognition, ))
BAX, BID, CASP3, CASP9, EPHA2, FADD (PMC3180062__F8; Schematic Model of apoptotic signaling induced by targeting EphA2 gene by siRNA in MMC (Pathway Figure Optical Character Recognition, ))
AR, CDK3, CTCF, MAL (PMC3050844__F5; Aberrant Cell Cycle and Apoptotic Changes Characterise Severe Influenza A Infection - A Meta-Analysis of Genomic Signatures in Circulating Leukocytes (Pathway Figure Optical Character Recognition, ))
FYN, LYN, PGD, SPHK1, SPHK2 (PMC2749270__F1; Sphingosine-1-phosphate synthesis and functions in mast cells (Pathway Figure Optical Character Recognition, ))
EGF, GRB2, TGFA (PMC3134325__F1; Action of ErbB receptor (Pathway Figure Optical Character Recognition, ))
CAT, PRDX2, UCP2 (PMC2921475__F1; Cord Blood Genomic Analysis Highlights the Role of Redox Balance (Pathway Figure Optical Character Recognition, ))
GHR, IL6R, SOCS2, SOCS3, STAT1, STAT3 (PMC2494844__F2; Genomic dissection of the cytokine-controlled STAT5 signaling network in liver (Pathway Figure Optical Character Recognition, ))
CEBPD, CEBPG, SOD1 (PMC3070611__F5; The shortest pathway identified by our system (Pathway Figure Optical Character Recognition, ))
COMT, CYP1B1, HSD17B1, HSD3B1 (PMC2981456__F1; The estrogen biosynthesis pathway (Pathway Figure Optical Character Recognition, ))
NAMPT, NAPRT, QPRT (PMC3118659__F13; NAD+ biosynthesis and salvage pathways (Pathway Figure Optical Character Recognition, ))
APC, GSK3B, SIRT2 (PMC3203793__F6; Molecular modulation of peripheral myelination by the Sirt2/Par-3/aPKC pathway (Pathway Figure Optical Character Recognition, ))
C2, C3, C7 (PMC2999341__F12; Regulatory PathRNet Only nodes that are close to P38 MAPK Signaling pathway or "S-7" are kept (distance<3) (Pathway Figure Optical Character Recognition, ))
FAS, FAT1, FAT2, FAT3, FAT4 (PMC2665873__F1; Fatty acid synthesis pathways in C (Pathway Figure Optical Character Recognition, ))
CRP, GAS6, MFGE8, PC (PMC2100400__F2; Innate and Adaptive Immune Response to Apoptotic Cells (Pathway Figure Optical Character Recognition, ))
CDH5, MMP14, MMP2 (PMC2315681__F8; Leptin's roles in the endocardial cushion (Pathway Figure Optical Character Recognition, ))
CD28, KLRG1, PDK1 (PMC2813054__F1; Changes in Akt signaling with differentiation of CD8+ T cells and co-inhibitory receptor killer-cell lectin like receptor G1 (KLRG1)-blocked highly differentiated CD8+ T cells (Pathway Figure Optical Character Recognition, ))

Collection: PFOCR Pathway Figure Associations 2023
